decreased circulating interferon-alpha level
Mus musculus (genes given as human orthologs), Harmonizome dataset MPO Gene-Phenotype Associations

reduction in the amount in the blood of one of the type I interferons produced by peripheral blood leukocytes or lymphoblastoid cells that has antiviral activity and activates natural killer cells and B cells (Mammalian Phenotype Ontology, MP_0008574)

Link: http://www.informatics.jax.org/searches/Phat.cgi?id=MP:0008574
Set type: phenotype
Association: gene-phenotype associations from phenotyping studies of knockout mice
Measurement: association by various assays depending on phenotype

Genes (8):
- CGAS (cyclic GMP-AMP synthase)
- STING1 (stimulator of interferon response cGAMP interactor 1)
- IFNB1 (interferon beta 1)
- PACSIN1 (protein kinase C and casein kinase substrate in neurons 1)
- MAVS (mitochondrial antiviral signaling protein)
- TLR7 (toll like receptor 7)
- FLT3 (fms related receptor tyrosine kinase 3)
- RSAD2 (radical S-adenosyl methionine domain containing 2)
